protein transport into plasma membrane raft
Homo sapiens, Gene Ontology annotations

The directed movement of a protein into a plasma membrane raft.

Identifier: GO:0044861
Parent terms: is a protein transport into membrane raft; is a protein localization to plasma membrane raft
Aspect: biological process
Evidence codes: TAS traceable author statement

Genes annotated directly (1):
- ATP1B1 (ATPase Na+/K+ transporting subunit beta 1): involved in, TAS PMID:19683723
